Phenyl-benzothiazole
Homo sapiens, Probes & Drugs

Targets (11):
- TIMM10 (translocase of inner mitochondrial membrane 10): biochemical pActivity 4.76
- GLA (galactosidase alpha): biochemical pActivity 4.45
- PHKA2 (phosphorylase kinase regulatory subunit alpha 2): biochemical pActivity 4.9
- MAPT (microtubule associated protein tau): biochemical pActivity 4.95
- RAB9A (RAB9A, member RAS oncogene family): biochemical pActivity 6.65
- APP (amyloid beta precursor protein): biochemical pActivity 8.02
- RORC (RAR related orphan receptor C): biochemical pActivity 5.18
- GAA (alpha glucosidase): biochemical pActivity 4.5
- TIMM23 (translocase of inner mitochondrial membrane 23): biochemical pActivity 5.0
- KDM4E (lysine demethylase 4E): biochemical pActivity 4.85
- NPC1 (NPC intracellular cholesterol transporter 1): biochemical pActivity 6.5
